Structure: somite 16
Species: Mus musculus
Database: Alliance of Genome Resources curated wild-type expression
Identifier: EMAPA:16449
Parent terms: is a trunk somite; part of trunk paraxial mesenchyme
Aspect: anatomical structure

Genes expressed here (5):
- Hoxb8 (homeobox B8): (TS15, RNA in situ) PMID:11311170
- Hoxc8 (homeobox C8): (TS14, RNA in situ) PMID:7915631; (TS15, RNA in situ) PMID:11311170
- Hoxd8 (homeobox D8): (TS15, RNA in situ) PMID:11311170
- Myf5 (myogenic factor 5): (TS15, immunohistochemistry) PMID:7929574
- Pax1 (paired box 1): (TS15, RNA in situ) PMID:7915533
